positive regulation of T cell anergy (GO:0002669)
Homo sapiens, miEAA, GO Annotations indirect mature

microRNAs (2):
hsa-miR-335-5p, hsa-let-7a-5p
